# pyrimidine nucleobase transmembrane transporter activity

Organism: Escherichia coli K-12
Source: Gene Ontology annotations
Aspect: molecular function
Evidence codes: IDA direct assay

Enables the transfer of pyrimidine nucleobases, one of the two classes of nitrogen-containing ring compounds found in DNA and RNA, from one side of a membrane to the other.

Genes annotated directly (1):
- rutG (pyrimidine:H(+) symporter): enables, IDA PMID:29437264

Further genes annotated to more specific terms (2):
codB, uraA

Identifier: GO:0005350
Synonyms: pyrimidine base transmembrane transporter activity
Parent terms: is a nucleobase transmembrane transporter activity
Child terms with annotated genes: cytosine transmembrane transporter activity (1); uracil transmembrane transporter activity (2)
